resistance to chemicals: decreased (fenpropimorph)
Nakaseomyces glabratus CBS 138, Candida Genome Database phenotype annotations

Parent terms: is a resistance to chemicals: decreased

Genes whose perturbation gives this phenotype (2):
- DAP1 (Dap1p): null, haploid, classical genetics PMID:23496820
- VPH2 (Vph2p): null, haploid, classical genetics PMID:30673768
